Disease: Bothnia retinal dystrophy
Species: Homo sapiens
Database: Orphanet rare diseases and associated genes
Description: Bothnia retinal dystrophy is a rare form of retinal dystrophy, seen mostly in Northern Sweden, presenting in early childhood with night blindness and progressive maculopathy with a decrease in visual acuity, eventually leading to blindness by adulthood. Retinal degeneration, without obvious bone spicule formation, accompanied by affected visual fields and the typical presence of retinitis punctata albescens in the posterior pole are also noted.
Identifier: ORPHA:85128
Parent terms: is a Rare genetic isolated progressive predominantly chorioretinal disorder; is a Rare genetic isolated progressive generalized retinal disorder; is a Rare isolated progressive predominantly chorioretinal disorder; is a Rare isolated progressive generalized retinal disorder

Associated genes (1):
- RLBP1 (retinaldehyde binding protein 1): disease-causing germline mutation(s) (loss of function), PMID:10102298
